T Cell Muscle CL:0000084
Mus musculus, Enrichr library Tabula Muris

Set type: marker genes of a cell type
Resource: https://tabula-muris.ds.czbiohub.org/

Genes (87):
- Il21r (interleukin 21 receptor)
- Cd28 (CD28 antigen)
- Satb1 (special AT-rich sequence binding protein 1)
- Galnt6 (polypeptide N-acetylgalactosaminyltransferase 6)
- Tnfrsf25 (tumor necrosis factor receptor superfamily, member 25)
- Cd6 (CD6 antigen)
- Zap70 (zeta-chain (TCR) associated protein kinase)
- Epsti1 (epithelial stromal interaction 1)
- Kbtbd11 (kelch repeat and BTB (POZ) domain containing 11)
- Klhl6 (kelch-like 6)
- Tespa1 (thymocyte expressed, positive selection associated 1)
- Runx3 (runt related transcription factor 3)
- Lime1 (Lck interacting transmembrane adaptor 1)
- Il2rb (interleukin 2 receptor, beta chain)
- Cd27 (CD27 antigen)
- Lat (linker for activation of T cells)
- Ramp3 (receptor (calcitonin) activity modifying protein 3)
- Cytip (cytohesin 1 interacting protein)
- Kcnn4 (potassium intermediate/small conductance calcium-activated channel, subfamily N, member 4)
- Cd2 (CD2 antigen)
- Hcst (hematopoietic cell signal transducer)
- Rac2 (Rac family small GTPase 2)
- Cd3d (CD3 antigen, delta polypeptide)
- Sh2d2a (SH2 domain containing 2A)
- Icos (inducible T cell co-stimulator)
- Il18r1 (interleukin 18 receptor 1)
- Tcf7 (transcription factor 7, T cell specific)
- Gpr183 (G protein-coupled receptor 183)
- Gpr132 (G protein-coupled receptor 132)
- S1pr4 (sphingosine-1-phosphate receptor 4)
- Sidt1 (SID1 transmembrane family, member 1)
- Tox (thymocyte selection-associated high mobility group box)
- Ptprcap (protein tyrosine phosphatase receptor type C polypeptide-associated protein)
- Gimap4 (GTPase, IMAP family member 4)
- Rinl (Ras and Rab interactor-like)
- Cd5 (CD5 antigen)
- Ptpn18 (protein tyrosine phosphatase, non-receptor type 18)
- Sh2d1a (SH2 domain containing 1A)
- Spn (sialophorin)
- Lcp2 (lymphocyte cytosolic protein 2)
- Ubash3a (ubiquitin associated and SH3 domain containing, A)
- Faah (fatty acid amide hydrolase)
- Txk (TXK tyrosine kinase)
- Arl4c (ADP-ribosylation factor-like 4C)
- Cd52 (CD52 antigen)
- Klk8 (kallikrein related-peptidase 8)
- Il2rg (interleukin 2 receptor, gamma chain)
- Nkg7 (natural killer cell group 7 sequence)
- Itgal (integrin alpha L)
- Tnfrsf18 (tumor necrosis factor receptor superfamily, member 18)
- Cd96 (CD96 antigen)
- Pim2 (Pim2, proto-oncogene, serine/threonine kinase)
- Chrne (cholinergic receptor, nicotinic, epsilon polypeptide)
- St8sia1 (ST8 alpha-N-acetyl-neuraminide alpha-2,8-sialyltransferase 1)
- Cd40lg (CD40 ligand)
- Ccr7 (C-C motif chemokine receptor 7)
- Ccr8 (C-C motif chemokine receptor 8)
- Lef1 (lymphoid enhancer binding factor 1)
- Cst7 (cystatin F (leukocystatin))
- Ipcef1 (interaction protein for cytohesin exchange factors 1)
- Il27ra (interleukin 27 receptor, alpha)
- Itk (IL2 inducible T cell kinase)
- Cd247 (CD247 antigen)
- Il7r (interleukin 7 receptor)
- Actn2 (actinin alpha 2)
- Vps37b (vacuolar protein sorting 37B)
- Ikzf1 (IKAROS family zinc finger 1)
- Ptpn22 (protein tyrosine phosphatase, non-receptor type 22 (lymphoid))
- Acp5 (acid phosphatase 5, tartrate resistant)
- Ptprc (protein tyrosine phosphatase receptor type C)
- Camk4 (calcium/calmodulin-dependent protein kinase IV)
- Ltb (lymphotoxin B)
- Cd3e (CD3 antigen, epsilon polypeptide)
- Nsg2 (neuron specific gene family member 2)
- Slamf1 (signaling lymphocytic activation molecule family member 1)
- Trat1 (T cell receptor associated transmembrane adaptor 1)
- Dapl1 (death associated protein-like 1)
- Inpp4b (inositol polyphosphate-4-phosphatase, type II)
- Itgb7 (integrin beta 7)
- Tnfsf8 (tumor necrosis factor (ligand) superfamily, member 8)
- Cxcr6 (C-X-C motif chemokine receptor 6)
- Skap1 (src family associated phosphoprotein 1)
- Lck (lck proto-oncogene, Src family tyrosine kinase)
- Ctsw (cathepsin W)
- Cd3g (CD3 antigen, gamma polypeptide)
- Emb (embigin)
- Bcl11b (B cell leukemia/lymphoma 11B)
